Compound: MK-0777
Species: Homo sapiens
Database: Probes & Drugs

Targets (6):
- GABRA3 (gamma-aminobutyric acid type A receptor subunit alpha3): cellular pActivity 9.61
- GABRG2 (gamma-aminobutyric acid type A receptor subunit gamma2): cellular pActivity 9.58
- GABRA2 (gamma-aminobutyric acid type A receptor subunit alpha2): cellular pActivity 9.52
- GABRB3 (gamma-aminobutyric acid type A receptor subunit beta3): cellular pActivity 9.58
- GABRA5 (gamma-aminobutyric acid type A receptor subunit alpha5): cellular pActivity 9.7
- GABRA1 (gamma-aminobutyric acid type A receptor subunit alpha1): cellular pActivity 9.58
